Organism: Drosophila melanogaster
Source: FlyBase gene groups

Members (5):
Teh4 tipE Teh1 Teh2 Teh3

Gene group: Voltage-gated sodium channel beta subunits (NAV-B)
Identifier: FBgg0000587
Parent terms: subgroup of Voltage-gated sodium channel subunits (NAV)
